Organism: Homo sapiens
Source: MSigDB 2026.2.Hs, GO biological process

Members (671):
A1CF, ACAT1, ACOT7, ACTN3, ADA, ADA2, ADARB2, ADPGK, AGO1, AGO2, AGO3, AGO4, AKT1, ALDOA, ALDOB, ALDOC, ALKBH5, ALYREF, AMPD3, ANG, ANGEL1, ANGEL2, APEX1, APOBEC1, APP,
ARID5A, ARL2, ARMC5, ARNT, ATM, AXIN2, BAX, BCLAF1, BICC1, BOLL, BPGM, BTG2, C1QBP, CACNG7, CAPRIN1, CARHSP1, CASC3, CASP3, CBFA2T3, CDA, CECR2, CELF1, CIDEA, CIRBP, CNOT1,
CNOT10, CNOT11, CNOT12, CNOT2, CNOT3, CNOT4, CNOT6, CNOT6L, CNOT7, CNOT8, CNOT9, CNP, CPEB3, CPSF2, CPSF3, CRYZ, CSDC2, CSDE1, CSTF2, CTIF, DAZ1, DAZ2, DAZ3, DAZ4, DAZL,
DBR1, DCP1A, DCP1B, DCP2, DCPS, DCTPP1, DDX49, DDX5, DDX6, DEDD2, DERA, DFFA, DFFB, DHX34, DHX36, DHX9, DICER1, DIS3, DIS3L, DIS3L2, DKC1, DNA2, DNASE1, DNASE1L1, DNASE1L2,
DNASE1L3, DNASE2, DNASE2B, DND1, DNM3OS, DNPH1, DPYD, DPYS, DUT, DXO, E2F1, EDC3, EDC4, EIF3E, EIF4A3, EIF4E2, EIF4ENIF1, EIF6, ELAC2, ELAVL1, ELAVL4, ELOB, ELOC, ENDOG, ENO1,
ENO2, ENO3, ENO4, ENPP4, ENTPD1, ENTPD2, ENTPD3, ENTPD4, ENTPD5, ENTPD6, ENTPD7, ENTPD8, EP300, ERN1, ERN2, EXOG, EXOSC1, EXOSC10, EXOSC2, EXOSC3, EXOSC4, EXOSC5, EXOSC6, EXOSC7, EXOSC8,
EXOSC9, FAM76B, FASTK, FASTKD1, FASTKD2, FASTKD3, FASTKD4, FASTKD5, FBH1, FBLL1, FBP1, FEN1, FHIT, FITM2, FLCN, FMR1, FOXK1, FOXK2, FOXL2, FTO, FUS, FXR1, FXR2, GAPDH, GAPDHS,
GCK, GCKR, GDA, GDNF, GIGYF1, GIGYF2, GIT1, GNAT1, GPI, GRSF1, GSPT1, GTPBP1, GTSF1, HBS1L, HDAC4, HDDC2, HELZ, HIF1A, HINT1, HK1, HK2, HK3, HKDC1, HNRNPA0, HNRNPAB,
HNRNPC, HNRNPD, HNRNPU, HOTTIP, HPRT1, HSPA1A, HSPA1B, IFNG, IGF1, IGF2BP1, IGF2BP2, IGF2BP3, IKBKE, IL6, INS, INSR, INTS1, INTS10, INTS11, INTS12, INTS13, INTS14, INTS15, INTS2, INTS3,
INTS4, INTS5, INTS6, INTS7, INTS8, INTS9, IREB2, ISG20, ITPA, JMJD8, KHNYN, KHSRP, L1TD1, LARP1, LARP1B, LARP4B, LDHA, LIN28A, LIN28B, LINC03106, LRPPRC, LSM1, LSM10, LSM11, LSM14B,
LSM2, LSM3, LSM4, LSM5, LSM6, LSM7, MAGOH, MAGOHB, MAPDA, MAPK14, MAPKAPK2, MBD4, MEIOC, METTL1, METTL14, METTL16, METTL3, METTL4, MEX3D, MIR1-1, MIR100, MIR103B1, MIR106A, MIR106B, MIR125A,
MIR125B1, MIR128-1, MIR130A, MIR130B, MIR133A1, MIR135B, MIR137, MIR140, MIR142, MIR145, MIR146A, MIR149, MIR151A, MIR181A2, MIR181B1, MIR181C, MIR181D, MIR185, MIR18A, MIR190B, MIR191, MIR192, MIR193A, MIR195, MIR199B,
MIR19A, MIR19B1, MIR200B, MIR200C, MIR203A, MIR204, MIR206, MIR20A, MIR20B, MIR210, MIR211, MIR212, MIR214, MIR223, MIR23A, MIR24-1, MIR26B, MIR27A, MIR27B, MIR29B1, MIR302A, MIR302C, MIR30B, MIR320A, MIR326,
MIR329-1, MIR337, MIR340, MIR342, MIR34B, MIR365A, MIR373, MIR423, MIR424, MIR4286, MIR483, MIR485, MIR486-1, MIR491, MIR495, MIR497, MIR501, MIR517A, MIR517C, MIR519A1, MIR519D, MIR520C, MIR543, MIR544A, MIR562,
MIR608, MIR625, MIR655, MIR663A, MIR665, MIR708, MIR885, MIR9-1, MIR93, MIR96, MIR98, MIRLET7A1, MIRLET7B, MIRLET7C, MIRLET7E, MLST8, MLXIPL, MLYCD, MMUT, MOV10, MRTO4, MTDH, MTOR, MTPAP, MTREX,
MUS81, MYD88, N4BP2, NAF1, NANOS1, NANOS2, NANOS3, NBAS, NBDY, NCBP1, NCBP2, NCBP2L, NCOR1, NEAT1, NEIL1, NEIL2, NICOL1, NME1, NME5, NME7, NME8, NNMT, NOCT, NORAD, NPM1,
NRDE2, NSUN2, NSUN4, NT5C, NT5C1A, NT5C1B, NT5C2, NT5C3A, NT5C3B, NT5DC4, NT5E, NT5M, NTHL1, NUDT1, NUDT10, NUDT11, NUDT12, NUDT15, NUDT16, NUDT17, NUDT18, NUDT19, NUDT3, NUDT4, NUDT4B,
NUDT5, NUDT7, NUDT8, NUPR1, NYNRIN, OGG1, OGT, OIP5-AS1, P2RX7, PABPC1, PABPC4, PABPN1, PABPN1L, PAIP1, PAN2, PAN3, PARN, PARP14, PATL1, PATL2, PCBP4, PDE10A, PDE12, PDE1A, PDE2A,
PDE4A, PDE4B, PDE4C, PDE4D, PDE5A, PDE6C, PDE7A, PDE7B, PDE8A, PDE8B, PDE9A, PELO, PFKFB1, PFKFB2, PFKFB3, PFKFB4, PFKL, PFKM, PFKP, PGAM1, PGAM2, PGAM4, PGK1, PGK2, PGM1,
PHAX, PIAS4, PIWIL1, PIWIL2, PKLR, PKM, PKP1, PKP3, PLEKHN1, PNLDC1, PNN, PNP, PNPT1, PNRC1, PNRC2, POP1, PPARA, PPP1R8, PPP2CA, PPP2R1A, PRKAA1, PRKAA2, PRKACA, PRKAG1, PRKAG2,
PRKAG3, PRKCA, PRKCD, PRR5L, PRRC2A, PRRC2B, PRXL2C, PSEN1, PUM1, PUM2, PYM1, QKI, RBM24, RBM26, RBM27, RBM33, RBM38, RBM46, RBM47, RBM7, RBM8A, RBX1, RC3H1, RC3H2, REXO2,
REXO4, RIDA, RIOK3, RNASE2, RNASE3, RNASE6, RNASEH1, RNASEH2A, RNASEH2B, RNASEH2C, RNASET2, RNF10, RNH1, RNPS1, ROCK1, ROCK2, RPTOR, SAMD4A, SAMD4B, SAMHD1, SARM1, SENP1, SERBP1, SETMAR, SIDT2,
SIRT6, SKIC2, SKIC3, SKIC8, SLC11A1, SLC2A6, SLC4A4, SLFN12, SLFN12L, SLFN13, SLFN14, SLFN5, SLIRP, SMG1, SMG5, SMG6, SMG7, SMG8, SMG9, SMUG1, SND1, SNIP1, SNRPB, SNRPD3, SNRPE,
SNRPF, SNRPG, SNW1, SRC, SRSF1, SSB, STING1, STK31, SUCLA2, SUCLG1, SUCLG2, SUPV3L1, SWT1, SYMPK, SYNCRIP, TAF15, TARDBP, TDG, TENT2, TENT4A, TENT4B, TENT5A, TENT5B, TENT5C, TENT5D,
TESK1, THORLNC, THRAP3, TIGAR, TIRAP, TNRC6A, TNRC6B, TNRC6C, TOB1, TPI1, TRAF2, TRAF3IP2, TRAF5, TRDMT1, TREX1, TREX2, TRIM63, TRIM71, TRIR, TRNT1, TTC5, TUT1, TUT4, TUT7, TYMP,
UCHL1, UCP2, UNG, UPB1, UPF1, UPF2, UPF3A, UPF3B, UPP1, UPP2, VCP, VIM, VIP, VNN1, VPS54, WDR82, XDH, XRN1, XRN2, YBX1, YBX3, YTHDF1, YTHDF2, YTHDF3, ZAR1,
ZBTB20, ZBTB7A, ZC3H12A, ZC3H12B, ZC3H12C, ZC3H12D, ZC3H14, ZC3H18, ZC3H3, ZC3H4, ZC3HAV1, ZCCHC17, ZCCHC7, ZCCHC8, ZFC3H1, ZFP36, ZFP36L1, ZFP36L2, ZNF598, ZPR1, ZSWIM8

Gene list: GOBP_NUCLEOBASE_CONTAINING_COMPOUND_CATABOLIC_PROCESS
nucleobase-containing compound catabolic process
Exact source: GO:0034655
